Transcription factor: SREBF1 (sterol regulatory element binding transcription factor 1)
Organism: Homo sapiens
Source: ChEA3, ReMap ChIP-seq library
Content: genes near the strongest ChIP-seq peaks of the factor, merged over experiments

Putative targets (1453):
GP1BB FIBCD1 NEAT1 SEPTIN5 RAB36 RSPH14 ZFP36 MIR4530 MIR4761 TBX1 PLEKHG2 SREBF1 MIR612 BHLHE40-AS1 BBC3 BHLHE40 BCR KLF16 TXNRD2 JUNB LINC00963 COMT MIR1908 HNRNPL MIR3190
PIEZO1 MT-CO1 MT-TY MT-TC MT-TN MT-TA MT-TW MT-TS1 MT-TD MT-CO2 SDF2L1 MT-TK MT-ATP8 MT-ATP6 MT-CO3 MT-TG MT-ND3 MT-ND2 MT-TM MT-TQ MT-TR MT-ND4L MT-TI MT-ND4 MT-ND1
MT-TL1 MT-TH MT-TS2 MIR5684 MT-TL2 MT-ND5 MED29 PRDX2 PAF1 MT-RNR2 MT-TV MIDN FASN CIRBP NEK8 MT-ND6 MT-RNR1 MT-TE MT-CYB LDLR CCDC116 MT-TF MZF1 HYAL3 NAA80
MIR33B TLCD1 OLMALINC MIR6777 SNORD4B SNORD42A MT-TT MT-TP SNORD4A MIR301B YDJC RNASEH2A MIR130B FADS1 CCDC142 TTC31 DVL2 SNORD42B IFRD2 ATP5F1D LBX2-AS1 LBX2 RPL23A CIRBP-AS1 GSK3A
MIR1286 MAF1 CCDC9 RAB34 SHC1 CKS1B CIC ARVCF TANGO2 ERF MZF1-AS1 REXO1 UBE2M LINC00896 MIR4258 PHF23 MRPL53 WDR97 SHARPIN ECH1 PCGF1 MIR3188 JUND CBARP INSIG1
MIR661 MIR324 HYAL1 HCFC1R1 THOC6 DDAH2 PYGO2 RTN2 DNAAF3 VASP JMJD8 CHMP2A HEXIM1 RN7SL263P PPM1N CLIC1 MSH5 MSH5-SAPCD1 CLDN6 STUB1 GABARAP QRFP DLG4 WDR24 FAM174C
SYT5 CYC1 P2RX6 LAMC3 RASIP1 TNFRSF12A FAM78A THAP7 THAP7-AS1 RHBDL1 FBXL16 MIR4754 KDM6B RPS5 ACADVL ABHD17A PROCA1 SCD IZUMO1 RPS9 PBXIP1 ZNF446 FTL AIF1L ZNF837
TLX2 PLCD3 FIBP MIR6807 ZNF324 RNF225 ACBD4 TRAF4 ISG15 CCDC85B PPIL2 ZNHIT2 HES4 HYAL2 LINC01970 LINC02560 FLAD1 TONSL TSEN34 MBOAT7 MOGS TNNI3 ZNF584 ERCC1 CLDN9
METRN TM7SF2 FADS2 MALAT1 CTSW TMEM258 WDR46 LY6G6C PFDN6 MIR6834 RHOT2 FEN1 IER2 STX10 FBXL19 MIR611 PRMT1 FBXL19-AS1 SIRT7 MILIP MAFG HSP90AB1 MRPL49 PCYT2 TRMT2A
FAU BAX IQCN ZDHHC8 MIR6873 RNF223 DDIT4-AS1 ALDOA RANBP1 PPP4C SNORA77B EFEMP2 LSMEM2 MIR185 RGL2 DBP RNU6-1337P C1orf159 FASTK MPIG6B MGRN1 LZTR1 CDK5 FUT1 SLC17A7
TRIM28 DDIT4 FGF21 MIR6816 NPB MAMSTR IRF3 HRC WBP2 UBALD1 TMUB1 MIR4647 SLC4A2 RN7SL525P TONSL-AS1 BCL2L12 HSPA1B ACTB PER1 GPAA1 SLC35B2 FOSB TBC1D17 RPL27 RINL
CDT1 STIP1 LY6G6D RN7SL353P SLC7A4 ZFTRAF1 MIR6893 IER3 TNNT1 KIFC2 PNKP AKT1S1 TMEM88 MIR649 LY6G6E AGAP3 IER3-AS1 ANTKMT RNA5SP473 FLOT1 HEXIM2 TUSC2 ZNF497 TIMM17B PQBP1
ALYREF CFL1 MIR6847 TIGD5 HSPA1A CTF1 MIR6751 BEST2 ANAPC11 HSPA1L CCDC188 CA11 FOSL1 CSNK1D LRRC74B SH2D3C MIR4492 EXOSC4 SLC33A2 ZNF324B TRPM4 RNU6-850P MIR5088 RN7SL693P MIR6872
LINC01311 CYB5D1 LY6G6F PYCR1 BCL7C TBX6 LSM2 SNHG32 WDR90 EEF1D MIR6088 VAMP2 PTDSS2 SNORD48 THAP11 PHF13 ABHD16A IFI35 SYVN1 C19orf25 ARHGDIA RPS16 NOS3 NAPRT MIR762
SAPCD1 TRIB3 SLC67A1 MIR6737 ZNF775 SLC67A1-AS SUPT5H B3GALT4 ZBTB45 RHOF ELP5 ALDH16A1 WBP1 CREB3L4 MKNK2 MIR6883 REPIN1 CRTC2 ZMYND8 PIH1D1 MYADML2 KLHL21 REEP6 PCSK4 NUTF2
SAPCD1-AS1 LINC01089 PTOV1-AS2 AGRN SLC39A1 DGAT1 ASIC3 MIR210HG MIR210 FAAP20 SNORD52 RAB4B TLCD3B RAB4B-EGLN2 FOXH1 VPS28 MROH6 SETD1B GPT RECQL4 SSBP4 LRRC14 UNC13D LENEP PGP
MUS81 MIR3189 TAPBP ID3 VARS1 CENPT LRRC25 PLPP7 P4HB CDKN1A UCKL1 ZFPM1 GET3 RTN4R ANKRD13D MIR4646 RPS21 PPP1R16A SLC25A1 BICDL2 TRAF7 MNT SNHG19 SNORD60 LMNTD2
CTDNEP1 RASSF7 TCEA2 DNM1 MIR4749 PIP4P1 APEX1 OSGEP PANDAR SCRT1 SOX18 BRICD5 TRIM7 ZNF598 NACC1 NPW TMEM107 ZNF512B UCKL1-AS1 TRMT1 MIR5189 CDK9 PERM1 SEMA3B MIR3960
SNORD118 CIZ1 IRF2BP1 SEMA3B-AS1 PPP1R13L PTOV1-AS1 POLR1G MIR4750 TRIR PRR19 KCNH2 PHRF1 SYNGR3 YPEL3 RN7SL219P DQX1 PTOV1 NFKBIE NR2F6 DUS1L GIPC1 MAST1 C19orf33 SLC35A2 INO80B-WBP1
TRIM41 LINC00886 INO80B KIF3C EFNA2 MIR4638 DDA1 UPK2 OST4 TMEM143 SYNGR4 GFY TECR NOTUM BCL9L NANOS3 BORCS6 MIR6848 PTH2 MIR6886 ABHD8 TMC4 PAFAH1B3 GTF3C2 RNF208
ANO9 SAMD10 LYL1 HGH1 E4F1 A1BG ZBTB22 NDOR1 TMEM203 INAFM1 ZNF132 PPFIA3 CYSRT1 TOR2A GFER C19orf73 TPRN NOXO1 CDKN1C VWA7 BABAM1 FERMT3 MIA MIA-RAB4B RTBDN
VPS52 EMILIN1 RPS18 MIR3618 MIR1306 SMARCD2 ATG9B FRAT1 DGCR8 SRSF2 HTRA2 INTS5 PRPF6 PMVK MIR636 ABCB8 RNF224 SCAMP4 RN7SL838P A1BG-AS1 NR1D1 ADAT3 CELSR3 MFSD11 LINC01962
SLC12A4 AGBL5-IT1 MRPL34 PIM2 AUP1 MLXIPL MYL12A ORAI3 LEKR1 PYCR3 HAGHL TNPO2 CCDC78 LINC02585 C11orf98 CSKMT FDPS ZSCAN22 SNORA57 BBLN MIR4284 MLST8 LINC01342 GANAB MIR6813
YIF1B LRRC45 SLC34A3 USHBP1 ANKLE1 CENPX UBC C10orf95-AS1 LRRC24 ASPSCR1 FBXO31 CD7 EGLN2 ZNF48 NHERF2 LAMTOR4 GSC2 ATP6V0B ADM5 HCG20 NPAS4 RN7SL850P PPM1F TUBB MBLAC1
JTB PNPLA6 CLCN6 RAC3 PKLR IDI1 LRRC56 WDR37 ZBTB7B LAMA5 HRAS MDS2 DPH2 DNAJB12 ATP6V0D1 FRAT2 STX1A NARF KCNK6 ID1 SCAF1 MIR6806 C10orf95 DCXR HES5
UQCC3 MIR5188 MGAT4B FOS LIN37 MAP3K12 MRPS2 GJC2 CASKIN1 CNIH2 CLK2 HCN3 TARBP2 MTHFR MIR3193 PUSL1 AGRP MIR23A TNFRSF14 SLBP AGTRAP ISYNA1 TMEM250 RPL18 HES7
EIF2B4 SNX17 RTEL1 MIR27A PEDS1 ZNF526 STMN3 PEDS1-UBE2V1 CATSPERH SQSTM1 VPS51 ACAP3 MIR24-2 CYBC1 GUK1 LBHD1 SPHK2 DEDD2 RTEL1-TNFRSF6B IBA57-DT MCRIP2 U2AF1L4 TMEM151B IBA57 DENND4B
C8orf82 PSENEN KMT5C METTL23 SSH3 JMJD6 RGS19 RAB1B MIR6727 PRKCZ-AS1 TAS1R3 MIR4658 OPRL1 AGBL5-AS1 MIR6808 GDF15 NOP10 METTL26 MYL12B NUTM1 ZC3H18 TRAPPC14 B4GALT2 PARD6B RN7SL688P
SLC27A5 SERTAD3 TCIRG1 FPGS VPS26C DYNLT4 PIERCE1 PLEKHN1 INTS11 CPTP APRT FTSJ3 TMEM129 VMA22 STX4 IMP4 PTRH1 YIF1A TACC3 BTBD19 SLC12A6 TNFRSF14-AS1 RASSF1-AS1 ESS2 PTPN18
MDC1 MIR92B IGFLR1 TFAP4 TM9SF1 THAP3 MIR639 JSRP1 OAZ1 DAXX KDELR1 PLK3 MYL11 MUC1 FDX2 DNAJB1 PPP1R27 PNP FRMD8 RN7SL265P TAGLN2 TTC16 TBC1D10B CPT1C SLC61A1
DVL1 PSMC5 GPR108 SETD1A CUTA ZNF789 TRIP10 RALGDS SLC29A2 ATP5PD RRAS SLC35G6 MCRIP1 ZNF628 KHK TUBB4B PANK4 NRARP MXRA8 MIR647 SLC52A2 BICDL3P CSNK1G2 LINC01273 LIN7B
GNAZ ALOXE3 ADIPOR2 MAP1LC3B LTBP4 MIR6791 PKNOX1 RUNDC1 ATP6V0C PTGES3L-AARSD1 MICOS13 TAF6 PTGES3L CATSPERQ CNPY4 QTRT1 DNASE1L2 GPR137 HSD11B1L TMEM151A AURKAIP1 NEU1 MIR146B ZNF629 LINC01993
SNHG10 ELOVL6 MIR4640 CYTH2 TRIM47 CHRNB1 GRIN2D SYNGAP1 PIP5KL1 BAD LMAN2 SNRPD2 QPCTL TOR4A TMEM150B OCEL1 SEPTIN1 FOXA3 SLC39A4 PAGR1 ZBTB4 RN7SL566P IL40 IPO4 MIR4691
NAT14 POLR2A DUS3L LMNA MED15 KLHL22 LINC01971 UBXN1 SNORD41 MVP ANKHD1 ZNRD2 ZNRD2-DT MIR6753 ODAD1 SYMPK ANKHD1-EIF4EBP3 LSR GREP1 MAZ DPEP3 MRPS15 SCARNA13 ZNF513 SNAI3-AS1
MVD MIR1914 KCNK4 SUMO3 FAM89B GLRX5 CATSPERZ HSPB6 ZNF394 PROSER3 NRSN2-AS1 MIR191 PRRT2 UVRAG NDUFAF3 NFKBIB MIR425 GLI1 ESRRA LKAAEAR1 MTX1 PRR3 MIR7113 MCOLN1 KRTCAP2
TRIM46 MEX3A VAT1 DALRD3 GNL1 TMEM134 GSDMD EMP3 THBS3 LMTK3 ABHD11 SIRT2 RFNG CUEDC2 RND2 ADGRF3 RAVER1 SKI RNU2-23P RGS14 RAB26 RRAGC ZGLP1 RNU6-450P ELOVL5
TBL3 ILF3 LINC01431 MIR22HG MPV17L2 SLC68A1 ILF3-DT VILL GZF1 MACROD1 C11orf68 TSSK4 CXXC5-AS1 PRR7-AS1 DRAP1 ZNF672 CELSR2 WDR81 GPS1 MIR6784 MAFK RIMOC1 DNM2 B4GAT1 KLHL17
CDK16 RPS6KB2 SACK1E CXXC5 FGF11 EHBP1L1 SYS1-DBNDD2 C1orf167 GFUS PRR7 MIR638 NDUFS8 ST6GALNAC4 MIR4793 MIR181C ATG16L2 TSNAXIP1 NRSN2 DHPS CFAP119 RANBP10 MIR181D RARG DPM2 ZNF219
TSR3 GNPTG GAMT GYS1 RNF40 SSNA1 FBRS BRMS1 SLC39A13 RPS6KB2-AS1 SUPT4H1 ANAPC2 FBXW9 LLGL2 RUVBL2 RN7SL573P WDR6 RETSAT DAZAP1 SYS1 UBE2S MIR21 MIR3649 MIF4GD FBXL6
TRMT112 PRDX5 ELMOD3 PPP1CA FBXO46 TNFAIP1 IFT20 GAL3ST4 PTPRCAP TM4SF19-AS1 DYNLT2B GIT1 AMDHD2 LTBP3 MIR4651 EFNA3 RNU4-14P SSC5D ZFPL1 TMEM91 CDCA5 MMP25 ACTMAP NOC2L MYPOP
TM4SF19-DYNLT2B RASSF1 RN7SL346P SNRPA B3GAT3 TM4SF19 COXFA4L2 PRR14 ANKRD13B LINC01754 PRSS36 ZMYND10-AS1 SWSAP1 TMEM102 ETV2 MIR4487 CORO1B NPFF DUS2 SCAMP3 PHF1 RAB3A CIMIP2A WFIKKN1 NRL
GTF2H4 VARS2 SLC25A45 FLT3LG AKAP8L SLC29A1 RBM6 CHMP4A EGR1 GGA3 MIR5093 DCAF11 MRPS7 DDR1 TGFB1 ZNF140 PHLDA3 PSMA7 PEAK3 AIP CCDC24 PLEC MIR22 STARD10 SS18L1
TSEN54 NDUFS7 KAT7 AIFM3 SHMT2 MCM7 ZNF487 LENG1 RDH11 COMMD6 UCHL3 ZKSCAN5 RPL8 ARAP1 MIR6850 MEIOSIN DDR1-DT OPLAH PTPRH AP4M1 GPR152 CABP4 LY6G5C COX6B1 FOXK2
CASKIN2 SCRN2 SEMA4B CATSPERG RNU1-84P UBE2I BCL3 RAD9A SHKBP1 INHBE NELFB RAB13 FAM117A SNORD3J SREBF2 CBFA2T3 STPG3-AS1 TRAPPC6A ATP5MF TMEM198 CHPF ISOC2 INE1 SLC25A44 RNF151
C20orf204 TMEM253 RNH1 ATP5MF-PTCD1 STPG3 MROH1 PHLDA2 PRPF40A BLOC1S3 FSCN1 PTCD1 ARL6IP6 RNA5SP440 CISD3 DBN1 CFAP157 MIR657 SERTAD1 CSF3R PRSS8 WDR83OS LCN2 MDP1 ATP5IF1 AURKB
RPL36 GLI4 MID1IP1 SCARF2 MON1A GTF3C2-AS1 CDC37 FUS ARRDC1 GRPEL2-AS1 KCTD2 TBX10 MYO18A PCYOX1L BAIAP3 BRAT1 DNAJC8 GPSM1 FBXO2 FBXO6 CEP131 CPSF1 FBXL18 RIN1 RNU6-563P
FBXO44 CARNS1 MID1IP1-AS1 C3 TMEM145 MIR3065 PDE4A RNU6-910P LGALS4 NUDT8 ZNF34 MIR6726 NUP214 RNU6-497P SQLE NAPA MTCH1 SLC16A5 MIR1229 GDPD3 NARF-AS1 NARF-IT1 EPOR EML3 AGBL5
GPSM3 TMEM238 RPL28 ZNF692 MIR6794 PBX2 MIR6752 SNORA78 LILRB3 RNU6-362P MIR6787 ROM1 TMEM120B SLC26A6 SNHG9 STK11 ZNF771 KAT8 RPS2 MYMX LINC01424 ZDHHC5 ZNF517 COX6B2 AP2A1
RNU5E-6P ERVK3-1 UBE2G2 RAB44 MIR7975 LAMA5-AS1 PLPBP NXT1 MIR3180-5 LRRN4CL WDR83 RIPOR1 STK11IP KLC2 MAN2B1 HSF1 SYNGR2 IMPDH2 RTKN RUSC1 DPP9 PKD1 ZNF436-AS1 MIR6805 SNHG29
PSD BOP1 RAB5B CLK3 TMC6 FBXL12 UBL5 ACY3 MIR3615 NHERF1 CCNL2 LSM14B TPGS1 PMEL IPO13 RAB40C RNU6-252P IQCE ZNF436 RBCK1 TMEM97 MARS1 ESPL1 RNU6-225P FAM187B
TEPSIN ARRDC1-AS1 NDUFAF8 EHMT1 CSNK2B GPANK1 HDAC5 PEX10 SNORD49B RN7SL395P TMEM190 ENTREP3 SIRT4 MIR4726 MIR4321 BTBD2 ZNF335 KISS1R TBC1D10C MMAB FBXL14 SNORA64 PRR22 BEST4 TAOK2
NKPD1 RNU6-841P KLHL33 ANKRD13A R3HDM4 ISG20 LRRC46 ZSWIM8 MVK DOHH MRPL10 LINC00324 TSC2 PTP4A3 LAMTOR1 TLCD2 G3BP1 CDIPTOSP SP6 CAPG NFE2 COPZ1 BCKDK EFNA1 MIR106B
SNORD49A SH2D6 NTHL1 CDIPT MIR6824 RNU6-927P MIR93 CEACAM16 GNB2 CYBA CENATAC MIR25 RNU6-881P SNORA10 MIR671 ICAM3 NUBP2 PIN1 AAAS MAFF ZBTB48 RNU6-97P AGER TMC8 N4BP3
C8orf58 UBA1 SBNO2 IL11 CSRNP1 ARMC7 EME2 MRPS34 GARIN5B AMH ATOX1 KIF22 ATP5ME IDH1 RNF181 EFCAB12 PITPNM1 SLC50A1 LY6G5B LINGO3 CHCHD1 ADAMTSL5 RNF126 ARL2 ARL2-SNX15
PIKFYVE DHDH G6PC3 PGD RN7SL657P NFATC2IP DPM3 PFDN4 FADS3 MXRA7 CD2BP2 APC2 SLC16A3 SPAG7 MPV17 SLC22A11 TP53 HSP90B1 STX1B ZNF687 ZBTB40 MIR3652 TSKS PPP1R12C ACOX1
NCOA3 PDP2 ARID3A NUDT22 SNAI3 POLDIP2 TEN1-CDK3 VMA12 MIR1199 TEN1 WRAP53 TRAPPC4 SNORD65 MYCBP SDC4 MTA2 C6orf47 TRPT1 MRPL20 LINC03040 MISP3 RPS25 PALM3 AHNAK MAN1B1
MAN1B1-DT MINCR FZR1 PRICKLE3 RNU6-1238P FBXL15 HMGCR NME3 SECTM1 MYL5 NQO2 LINC01011 GRK2 CTNS FAM234A UBE2B LTBR CDKL3 SLC25A19 GIGYF1 SHPK RNU6-1088P EEF1G IGSF9 PKD2L1
TNS2 PUF60 RN7SKP175 RPS27 SP7 PLD6 RNU6-317P REX1BD GIT2 LINC01348 MED16 PDXK RNU6-9 ZNF358 MIR3132 TUT1 ZMYND19 SNORD59A RMND5B MIR4738 ATP5F1B GPR37L1 GALK1 SPEM2 RARRES2
SAPCD2 UNK EPPK1
